# Charcot-Marie-Tooth disease axonal type 2Z

Organism: Rattus norvegicus
Source: Rat Genome Database disease ontology annotations
Evidence codes: ISO sequence orthology; ISS sequence or structural similarity

A Charcot-Marie-Tooth disease type 2 that has material basis in heterozygous mutation in the MORC2 gene on chromosome 22q12.

Genes annotated directly (1):
- Morc2 (MORC family CW-type zinc finger 2): ISO from OMIM; ISO from ClinVar PMID:16199547; ISS from MouseDO

Identifier: DOID:0110181
Synonyms: Charcot-Marie-Tooth disease, axonal, autosomal dominant, type 2Z; CHARCOT-MARIE-TOOTH NEUROPATHY, TYPE 2Z; CMT2Z
Parent terms: is a Charcot-Marie-Tooth disease type 2; is a autosomal dominant disease
